Organism: Rattus norvegicus
Source: Rat Genome Database disease ontology annotations
Evidence codes: ISO sequence orthology

Genes annotated directly (1):
- Kcna1 (potassium voltage-gated channel subfamily A member 1): ISO from ClinVar

Disease: Myokymia 1
Identifier: DOID:9001302
Parent terms: is a Ataxia
